Organism: Homo sapiens
Source: ChEA3 tissue library, endocrine glands
Content: genes co-expressed with the factor in samples of this tissue

Co-expressed genes (300):
OSR2, ERP29P1, RPS2P35, RPL29P33, DAZAP2P1, TUBBP10, RP11-972K6.1, RGPD4, RP11-272G22.2, MTCO2P15, RP11-277B15.1, TUBB7P, RP11-409K15.1, RP11-555K12.2, RP11-570P14.1, TRMT61B, LRFN1, HMGN2P27, RP11-820K3.2, CDC20P1, RPL21P131, RMI2, RPL5P6, DEPDC5, PTTG2,
AC008264.4, SLC17A8, KCTD21, RP11-211N8.3, CRYBB2, RPL21P28, CDK4P1, HOXA7, RPSAP17, RP11-196I18.3, HNRNPCP4, CHCHD6, OTX1, PMS2P5, CNGA1, C2orf80, RP11-509M23.1, CDC20, AC090804.1, YBEY, COPS7A, EEF1A1P42, RP4-673D20.3, ZNF749, BSCL2,
IMPG2, CTD-2583A14.9, ONECUT1, RPS2P52, RPL36AP26, HSPE1P11, TST, NSUN7, RP11-313P13.4, IFI35, RPS7P15, CCDC28B, CTD-2192J16.24, RPL7AP31, BLOC1S4, CCDC34, FNDC10, AKR1D1, RP11-79P5.3, GLI4, EEF1A1P38, ZC3H18, PATE4, RP11-326E7.1, CTD-2369P2.12,
CUL7, GPR26, MIGA2, RP11-477G18.1, TPSB2, MRPL50P2, RP11-393N4.2, SPDYA, CFAP418, MTCO3P21, ZNF239, NUDT15, DPF2, RP11-104D3.2, SYNGR1, PFDN1, HDHD3, CHCHD5, GPRASP2, RP11-864G5.1, MAML3, PDF, RPUSD2, CAVIN3, OTUB2,
ATG9A, RP11-180P8.5, ACTR3C, FAM153A, CPSF3, MRPS26, INTS12, PLA2G4D, CCT7, THNSL1, RFC2, POLE3, PSMA7, MPST, GAP43, RPSAP69, UPK3B, GTSE1, ATG4B, FAM234A, SPIN4, TRIM6, LYAR, RPL31P7, COMMD7,
USP9YP4, RPS9P1, DDT, RPS2P4, CDT1, DDX56, PEX11B, SHARPIN, GPT2, ST20-MTHFS, ASPSCR1, PEBP1P2, AL022067.1, AC009060.2, MTHFS, APOH, HMGN2P4, EEF1B2P3, DLAT, EXOSC3P1, APEX2, RP11-166B2.1, FOXD2, TP53RK, CTNNBIP1,
ZBTB45, PCDHA5, EXOSC3, DNAH9, HMGN2, NDUFA11, CLNK, SPMIP5, WDR97, NADK2, RP11-6K23.1, RP11-597G23.1, AC079753.4, RP1-182O16.1, SENP3-EIF4A1, COMMD8, VSIR, TMEM126B, BANP, FAU, MRFAP1L1, NDUFS3, RPL24P2, RPS2P46, MSI1,
RP11-16L9.1, TIRAP, H2AZ1, BCL7A, AC068044.1, PORCN, C8orf76, VSX1, ZFAND4, CHKB-CPT1B, RPS7P10, OPA3, HSP90AA2P, RAD9B, RIN1, CLUL1, PCDHA9, TMEM132B, ZNF326, DCTN3, RPSAP49, RP11-364L4.1, ARL5C, LIN37, GOLPH3L,
C1orf52, MIS18A, ZNF69, COX8A, RP11-44F14.1, NDUFS8, WDR45, CTD-2547L16.3, HSPA9P1, UQCC3, STX1B, FXN, ITFG2, RP11-209M4.1, SLCO1A2, ARNT, DPM3, CTB-159G17.3, DHRS12, UBIAD1, PRELID1, VPS54, SYT15, KBTBD8, UQCR10,
TRPM6, PTTG1, MED18, AC098614.2, LGSN, COA1, RHOF, PLPP5, LEAP2, SPSB4, PRAF2, TRIM65, CHCHD2P11, IL17RE, UFC1, FAR2P2, RAB9A, UBE2E3, RP1-72A23.3, HYCC1, ANKRD10, TRIP10, PPIAL4A, DSTNP2, TGFB2,
DEDD, ROGDI, ORAI1, RP11-506B6.7, APEX1, RP13-198D9.4, CENPN, CD99L2, ZNF19, BUD23, DPYSL5, MICOS10, MTND2P12, IFNLR1, LYSMD4, KLHL27, PSMC5, WDR12, PCBD2, MYL5, DNAH10OS, SMC2, TYSND1, ZNF816, KRT10,
FCAR, SIKE1, RP11-231P20.2, CFDP1, TSR3, RPS23P8, MKRN9P, FUT9, KNOP1, RHOJ, PHF20, CCNJL, BANF1P3, RP11-253E3.1, CHMP4C, TMEM208, SH3BP2, SIVA1, TUBB4B, TRHDE, SLC22A20P, LRRC74BNL, NDUFV1, PTCD2, SNRPD3

Transcription factor: TIGD5 (tigger transposable element derived 5)
